Organism: Mus musculus
Source: MSigDB 2026.2.Mm, Mammalian Phenotype Ontology

Members (11):
Gpr158 Pogz Mir501 Ank3 S1pr2 Ppp1r9a Lrrk2 C1qa Tbr1 Fgf13 Ajap1

Gene list: MP_INCREASED_EXCITATORY_POSTSYNAPTIC_CURRENT_FREQUENCY
increase in the number of occurrences of excitatory postsynaptic currents per unit time
Exact source: MP:0014378
